# ESCRT III complex

Organism: Drosophila melanogaster
Source: Gene Ontology annotations
Aspect: cellular component
Evidence codes: IBA biological aspect of ancestor; ISS sequence or structural similarity; NAS non-traceable author statement

A complex with membrane scission activity that plays a major role in many processes where membranes are remodelled - including endosomal transport (vesicle budding), nuclear envelope organisation (membrane closure, mitotic bridge cleavage), and cytokinesis (abscission).

Genes annotated directly (8):
- CHMP2B (Charged multivesicular body protein 2b): part of, NAS PMID:25486452; IBA; ISS PMID:22724069
- Vps24 (Vacuolar protein sorting 24): part of, NAS PMID:25486452; IBA; ISS PMID:19571114; ISS PMID:22724069
- shrb (shrub): part of, NAS PMID:25486452; IBA; ISS PMID:19571114; ISS PMID:22724069
- CG5498 (uncharacterized protein): part of, NAS PMID:25486452; IBA; ISS PMID:22724069
- Vps20 (Vacuolar protein sorting 20): part of, NAS PMID:25486452; IBA; ISS PMID:19571114; ISS PMID:22724069
- Chmp1 (Charged multivesicular body protein 1): part of, NAS PMID:25486452; IBA
- Vps60 (Vacuolar protein sorting 60): part of, NAS PMID:22724069; NAS PMID:25486452; IBA
- Vps2 (Vacuolar protein sorting 2): part of, NAS PMID:25486452; IBA; ISS PMID:19571114

Identifier: GO:0000815
Parent terms: is a ESCRT complex; is a membrane protein complex; part of endosome membrane
